Gene set: GOBP_RESPONSE_TO_TOXIC_SUBSTANCE
Species: Mus musculus
Database: MSigDB 2026.2.Mm, GO biological process
Description: response to toxic substance
Exact source: GO:0009636

Members (257):
Fabp1, Ces2f, Abcc2, Gsr, Pcsk1n, Prkn, Slc47a2, Slc22a18, Ccs, Gabrb1, Lpo, Ppp1r9a, Mb, Prdx1, Gsto1, Mgst2, Abcg2, Upk3bl, Hagh, Map1b, Ednra, Alox5ap, Cyp1a1, Ass1, Ahr,
Hba-a1, Apoe, Ces2b, Adal, Abtb2, Scn9a, Suclg1, Scn1b, Gsto2, Hbb-bs, Wapl, Slco1b2, Gpx5, Prdx4, Park7, Gpx3, Mbp, Hspa9, Mapk1, Slc6a1, Selenot, Col6a1, Fos, Cyp1b1, Cp,
Prdx6b, Gstt1, Slc22a2, Nqo1, Tst, Pon3, Rab40b, Sucla2, Nr4a2, Prkcg, Txndc17, Apoa4, Selenos, Star, Slc23a1, Cnp, Slc30a4, Mgst1, Pxdn, Aldh1a1, Txn1, Mapk3, Ces2h, Nxn, Srxn1,
Esd, Ptges, Trp53inp1, Gstp2, Abcb1b, Slc19a1, Slc6a14, Ccl5, Cpox, Sod1, Gstz1, Aldh3a1, Slc30a1, Clybl, Nfe2l2, Trpm6, Nnt, Gsta5, Xpa, Cyp2f2, Kdm5b, Nupr1, Mgst3, Cygb, Gsta3,
Atp7a, Gpx7, Akr7a5, Abcg3, Slc29a4, Gpx2, Aqp8, Gucy2c, Cd36, Slc47a1, Cat, Scn11a, Slc39a8, Aldh1a7, Slc7a11, Cps1, Aqp9, Nefl, Atf4, Mt4, Duox2, Fas, Ercc6, Prxl2a, Adh4,
Adk, Fancc, Slc30a10, Rad51, Alas1, Sesn2, Cst3, Edn1, Slc6a4, Txnrd1, Clic1, Slc17a3, Fmc1, Kcnc1, Mt2, Aifm2, Aldh2, Bax, Gatd1, Pon1, Ces2a, Slc22a3, Pon2, Arnt, Ptgs1,
Rdh12, Mt1, Ttpa, Gstt2, Dhfr, Scfd1, Nos3, Mdm2, Ccnb1, Prdx2, Txnrd3, Sesn1, Slc22a1, Ddc, Dnmt3a, Mtarc1, Muc2, Txnrd2, Pnkd, Mpo, Bak1, Adamts13, Ugt1a1, Cers1, Arnt2,
Fbln5, Prdx3, Penk, Cdk1, Blmh, Gstm7, Apom, Ccl3, Rdh11, Ces1d, Gstp3, Kdm6b, Comt, Aadac, Gjc2, Dhx15, Oscp1, Slc30a3, Sod3, Prkce, Mt3, Gpx8, Gpx6, Bcl2, Atox1,
Mtarc2, Ces2c, Scn3a, Ltc4s, Gstp1, Gsta2, Gpx4, Gria1, Kcnc2, Ambp, Sod2, Lancl1, Adh5, mt-Cytb, Gstm5, Alad, Rab29, Abcc1, Haghl, Abcb1a, Abcb6, Slc18a2, Hif1a, Ces2g, Dhrs2,
Pink1, Ces2e, Glo1, Trpa1, Txndc2, Atp7b, Scn2b, Inhbb, Prdx6, Drd2, Htra2, Cldn1, Akr1a1, Oprd1, Epx, Ubiad1, Ralbp1, Slc11a1, Hbb-bh2, Htr1d, Gpx1, Gch1, Lcn2, Pgp, Prdx5,
Tpo, Ptgs2, Pim1, Scn8a, Eif2ak2, Gstk1, Gsta1
